# CENPT (centromere protein T)

Organism: Homo sapiens
Source: ChEA3 tissue library, brain
Content: genes co-expressed with the factor in samples of this tissue

Co-expressed genes (300):
ACAP3, LENG8, PKD1, SNRNP70, NPIPA1, PLCH2, MAPK8IP3, RGS11, MINK1, KIFC2, RP11-1212A22.1, PKD1P1, NISCH, SPTBN4, ATN1, PDIA2, PLEKHG5, AC138969.4, KLC2, PPFIA4, MCF2L, MAST1, ABTB1, LMTK3, TUBGCP6,
GRIN1, IDUA, CALCOCO1, ANAPC2, RP11-958N24.1, ABCC8, GGT7, KCNT1, TNK2, ADAM11, VWA5B2, GDI1, PIP5K1C, UNC5A, SPEG, RAP1GAP, ACADVL, SLC22A17, IGSF8, SGSM2, CIC, RP11-5A19.5, INTS1, FKBP8, MICAL3,
MIB2, BRSK1, HID1, PRRT2, SRCIN1, AP1G2, GRK2, CNTNAP1, PPFIA3, MICAL2, PNPLA6, CKMT1B, TSPOAP1, ZFYVE28, PPP2R5B, CLIP3, SLC6A7, DNAJB2, BEGAIN, CEP170B, RP5-1187M17.10, SLC8A2, RUSF1, DGKZ, HSF4,
NOXA1, AGAP3, KNDC1, BIN1, DAB2IP, NUMA1, TLE2, CLSTN3, SCAF1, KCNC3, STXBP1, NCOR2, OGFR, DNM1, ARHGEF17, PPP1R12C, CLIP2, JPH4, ADGRL1, IQSEC3, TRIM3, GOLGA7B, NAPA, TNXB, TOM1L2,
ANKRD24, IQSEC2, MROH1, PRRC2A, MLLT6, SUN2, CACNA1I, SYT7, EEF1A2, GPR162, NRBP2, HDAC10, SH3GLB2, RUSC2, MTSS2, CAMTA2, DCTN1, TLE5, CLSTN1, STX1A, AP3B2, CHRD, APLP1, MAPKBP1, ROGDI,
TMEM59L, NFIX, WBP2, TUBB4A, NLGN2, TESK1, RNF112, NRXN2, ABCA2, SBF1, TSPYL2, ATP1A3, SEPTIN5, SHANK1, ARHGEF25, GRIPAP1, ADGRB2, ARHGAP23, RHBDL1, SCRT1, VIPR1, TMEM259, TRIM17, PDZD4, ABCA3,
TMEM151B, PICK1, PITPNM2, SLC9A3, WNK2, MAPK8IP1, MAN2A2, BRSK2, TPCN1, GRINA, TMEM63C, MADD, DPP7, GRIK5, ADGRB1, SCAMP5, SPTBN2, YJEFN3, HDAC5, PKD1P5, GALNT9, EVI5L, FAM131B, SYNGR1, DLG4,
MAPRE3, GNAO1, SHISA7, NEURL4, KIF1A, SIN3B, MGRN1, ENO2, YPEL3, APBB1, AJM1, SREBF2, MAN2C1, HR, MAP3K10, CTIF, MPRIP, TTBK1, TBC1D9B, CDH22, ZMIZ2, CC2D1A, MT-ND2, HIP1R, ALS2CL,
PRRT1, IRF2BP1, BTBD2, DENND4B, SLC12A5, MAPK8IP2, BSG, ZSWIM8, RUNDC3A, SFXN3, SYCE1, CACNA1B, PNPLA7, STX1B, PHF1, ATP1A1, LGI3, DMTN, GIT1, SCN1B, FBXO44, FAIM2, THRA, RAPGEFL1, MLF2,
TNPO2, AP2M1, CABP1, JPH3, DMPK, AC255361.1, CRHR1, CDK18, IQSEC1, CCDC78, CBX7, MEF2D, WASH5P, DLGAP3, ABHD8, GIGYF1, PKD1P6, ZER1, ADD1, PHYHIP, RASGRF1, CAMKK2, PLEKHM2, PLD3, USP20,
SLC17A7, OBSCN, KCNH3, ZC3H7B, USF2, GABBR1, ARHGEF4, PPIP5K1, INF2, CACNG7, YPEL4, PPP1R9B, SPOCK2, PRR36, SAMD14, CACNB1, TAOK2, KCNJ9, RPH3A, B3GAT1, PRR12, SNX32, OGDHL, ATP13A2, CORO6,
PACS2, KAT2A, NPTX1, PLEC, ZBTB4, NYAP1, NCDN, SIRPA, RAB15, MAP3K12, PRKCZ, ITPK1, RAB3A, SH3PXD2A, RIPOR1, GSK3A, AP2A1, LMTK1, FBXO41, TBC1D17, PFKP, MAPK11, ARHGEF2, PITPNM3, ENTPD6
